Organism: Homo sapiens
Source: GenCC gene-disease validity submissions

Genes (2):
- NFKBIA (NFKB inhibitor alpha): supportive (autosomal dominant, Orphanet) PMID:18412279
- IKBKG (inhibitor of nuclear factor kappa B kinase regulatory subunit gamma): supportive (autosomal dominant, Orphanet)

Disease: ectodermal dysplasia and immune deficiency
Identifier: MONDO:0010293
